Organism: Danio rerio
Source: Gene Ontology annotations
Aspect: biological process
Evidence codes: IBA biological aspect of ancestor; IMP mutant phenotype

Genes annotated directly (1):
- havcr1 (hepatitis A virus cellular receptor 1): acts upstream of or within, IMP PMID:24898390

Genes annotated directly: involved in, IBA (6):
adgrb1a xkr8.1 xkr8.4 xkr8.2 xkr6a xkr6b

GO term: engulfment of apoptotic cell
The removal of the apoptotic cell by phagocytosis, by a neighboring cell or by a phagocyte.
Identifier: GO:0043652
Synonyms: engulfment of apoptotic cell corpse; engulfment of cell corpse
Parent terms: is a phagocytosis, engulfment; part of apoptotic cell clearance
